Organism: Homo sapiens
Source: ChEA3 tissue library, heart
Content: genes co-expressed with the factor in samples of this tissue

Co-expressed genes (300):
FAM227A, EMC3-AS1, ZNF571, ZNF708, ZNF462, ESR2, NCBP3, ZNF549, ZNF714, TIAM2, ZNF519, HELB, EPC1, KIAA2012, KCNB1, TPM3P9, PHLPP2, ZBTB8B, PSPC1, ZNF430, ZNF701, MDM4, ZNF43, ZNF551, ATP6V0A2,
ZNF490, RAD54L2, ZNF273, NVL, MAPKAPK5, ZNF141, TLK2, ZNF788P, KIF6, PRDM2, RP11-226E21.4, ZKSCAN2, GPATCH2L, XKR5, TULP4, ZNF85, MCM9, ZNF625, IYD, BACH2, SIAH1, ZNF587, SSTR2, SIGLEC8, AKR1B15,
LHX4, PFN1P2, EDRF1, ZBTB35, RBM28, MTO1, STXBP4, NUP214, ZNF445, NPAP1, ZNF852, ALOX12P2, LRRC37B, ZNF778, RP11-317B17.4, WDR17, FBXW8, KMT2A, HNRNPA1P14, CTCFL, CECR7, ZNF268, CEP152, FIRRM, ZNF721,
ZNF595, INO80D, FANCC, HNRNPA1P54, GSTO2, MCPH1, ARID2, SYNRG, RNFT2, ZNF543, USP6NL, WRN, CCND2, SMIM31, ZNF101, ZNF134, PHB1P19, ZNF623, ZNF207, TET3, ZNF674, CDC14A, MTRFR, ZNF548, RDH16,
CDKL5, METTL6, KAT6B, ZSCAN25, GRK3, DHX57, KNOP1, SECISBP2, ZNF660, SETD2, APOL4, NOL9, PRKAB1, IGFL4, TTC34, ZNF621, SRGAP1, CSPP1, HSD17B2, ZNF254, NHSL2, MED13L, ZNF793, MLLT10, HIVEP1,
DENND11, FAM221A, ZNF236, RP11-216N14.7, KANSL1, DCP1B, EFCAB5, BTBD3, ERCC6L2, OPRD1, CCDC171, ZNF28, ZNF557, ZNF124, MAK, SPEN, RP11-15H20.8, CFL1P1, ELMO1, TTF2, TPH2, DNMBP, SP1, ASXL3, TTC28,
NCMAP, RP11-308D16.2, CCDC30, AP000769.1, BEND3, DGCR8, USP8, CHRM5, RP11-453N18.1, RP11-288K12.1, ZNF107, CHST6, ZNF483, ZNF737, SUZ12P1, STIM2, MTERF1, ZNF431, CASP2, MSH5, DCTN5, OPRM1, SLC13A4, HTT, ITFG2,
NUP153, TUBA1B, NUP155, PCDHA4, SHISA9, NIPBL, ZNF140, RAB11FIP1P1, RBM4B, STAM, DICER1, ANKFY1, ZNF26, SGO1, EP400, DDHD1, C4BPB, DET1, PUS7L, ZNF426, USP3, BTBD18, GTF2IP7, FAM47E, ATAD2B,
EFHC1, ACSF3, ENPP7P8, KLRD1, UGT1A1, GTF2IP12, ZNF44, MED28, CA5B, LRRC37A9P, RUNX1T1, H2BC12, PPP5D1P, RP11-646I6.3, AL023806.1, XRCC2, CCT6A3P, ZNF321P, CLSTN2, RP11-503N18.5, EXOSC10, BCAS3, ZNF154, PAXIP1, DYNAP,
HYCC2, PCGF3, CENPC, TJP1, DYRK2, RPS20P22, LUZP1, OFD1P17, TNRC6C, SPIN4, ZNF460, RP1L1, CCDC18, KIF27, ATXN2, EAF1, WDFY2, MAGEB10, HNRNPU, ZNF532, CYB5R5, SLC60A2, ZNF37BP, ZNF562, TMEM33,
PPFIA1, CIMIP5, SIN3A, ERVW-1, PHACTR4, FAM149B1, CATSPER2, NOL10, RP11-167N24.3, DLEU1, NUP50, MCM8, TRABD2A, MRPL42, MRTFB, PRKX, RP11-397P13.6, SLC35A3, BICD1, CREB1, ZNF780A, ZNF829, UTP20, CFAP92, WWOX,
EBLN2, NCOR1, BAZ1B, PRR4, RBM26, ACVR2A, SMG1P1, GABPB1, E2F8, CCDC148, MTARC1, HINFP, KNOP1P2, NPIPB4, RAD52, ZNF7, NRIP1, CHRNB4, DTNB, PHB1P9, CTD-2666L21.2, LMNTD1, RP11-153M7.3, FAM193A, MFAP3

Transcription factor: ZNF552 (zinc finger protein 552)
